Compound: AT9283
Species: Homo sapiens
Database: Probes & Drugs

Targets (127):
- SLK (STE20 like kinase): biochemical pActivity 6.4
- MET (MET proto-oncogene, receptor tyrosine kinase): biochemical pActivity 8.15
- RET (ret proto-oncogene): biochemical pActivity 8.48
- ULK3 (unc-51 like kinase 3): biochemical pActivity 7.35
- EPHB6 (EPH receptor B6): biochemical pActivity 7.92
- MAPKAPK5 (MAPK activated protein kinase 5): biochemical pActivity 6.23
- PRKACB (protein kinase cAMP-activated catalytic subunit beta): biochemical pActivity 6.03
- BMPR1A (bone morphogenetic protein receptor type 1A): biochemical pActivity 6.41
- TGFBR1 (transforming growth factor beta receptor 1): biochemical pActivity 7.11
- LIMK2 (LIM domain kinase 2): biochemical pActivity 5.35
- ABL2 (ABL proto-oncogene 2, non-receptor tyrosine kinase): biochemical pActivity 5.97
- MAPK8 (mitogen-activated protein kinase 8): biochemical pActivity 6.8
- RPS6KA3 (ribosomal protein S6 kinase A3): biochemical pActivity 7.98
- FGFR3 (fibroblast growth factor receptor 3): biochemical pActivity 8.0
- MAPK9 (mitogen-activated protein kinase 9): biochemical pActivity 6.29
- CSNK2A2 (casein kinase 2 alpha 2): biochemical pActivity 7.19
- ACVR1 (activin A receptor type 1): biochemical pActivity 7.11
- PRKACG (protein kinase cAMP-activated catalytic subunit gamma): biochemical pActivity 8.52
- PAK4 (p21 (RAC1) activated kinase 4): biochemical pActivity 6.96
- AURKA (aurora kinase A): modulator; biochemical pActivity 7.8
- PLK4 (polo like kinase 4): biochemical pActivity 7.68
- MERTK (MER proto-oncogene, tyrosine kinase): biochemical pActivity 9.0
- MAP2K5 (mitogen-activated protein kinase kinase 5): biochemical pActivity 7.33
- STK10 (serine/threonine kinase 10): biochemical pActivity 7.09
- EPHA2 (EPH receptor A2): biochemical pActivity 5.84
- FLT4 (fms related receptor tyrosine kinase 4): biochemical pActivity 9.0
- CDKL3 (cyclin dependent kinase like 3): biochemical pActivity 5.96
- ACVRL1 (activin A receptor like type 1): biochemical pActivity 7.82
- PKN1 (protein kinase N1): biochemical pActivity 5.51
- SIK3 (SIK family kinase 3): biochemical pActivity 5.39
- ADCK1 (aarF domain containing kinase 1): biochemical pActivity 6.25
- PRKAA1 (protein kinase AMP-activated catalytic subunit alpha 1): biochemical pActivity 7.3
- BTK (Bruton tyrosine kinase): biochemical pActivity 6.27
- RPS6KA4 (ribosomal protein S6 kinase A4): biochemical pActivity 7.57
- MAP3K11 (mitogen-activated protein kinase kinase kinase 11): biochemical pActivity 7.25
- CDC7 (cell division cycle 7): biochemical pActivity 6.29
- DYRK1A (dual specificity tyrosine phosphorylation regulated kinase 1A): biochemical pActivity 5.61
- IKBKE (inhibitor of nuclear factor kappa B kinase subunit epsilon): biochemical pActivity 6.67
- CDK4 (cyclin dependent kinase 4): biochemical pActivity 5.89
- PTK6 (protein tyrosine kinase 6): biochemical pActivity 6.73
- FYN (FYN proto-oncogene, Src family tyrosine kinase): biochemical pActivity 6.29
- PKN2 (protein kinase N2): biochemical pActivity 5.56
- MYLK3 (myosin light chain kinase 3): biochemical pActivity 6.89
- LCK (LCK proto-oncogene, Src family tyrosine kinase): biochemical pActivity 6.05
- PRKCA (protein kinase C alpha): biochemical pActivity 5.81
- SYK (spleen associated tyrosine kinase): biochemical pActivity 6.94
- LYN (LYN proto-oncogene, Src family tyrosine kinase): biochemical pActivity 5.85
- MAP4K4 (mitogen-activated protein kinase kinase kinase kinase 4): biochemical pActivity 6.97
- PRKAG2 (protein kinase AMP-activated non-catalytic subunit gamma 2): biochemical pActivity 7.21
- MAP3K5 (mitogen-activated protein kinase kinase kinase 5): biochemical pActivity 4.63
- ACVR1B (activin A receptor type 1B): biochemical pActivity 6.09
- FLT3 (fms related receptor tyrosine kinase 3): biochemical pActivity 8.0
- DYRK2 (dual specificity tyrosine phosphorylation regulated kinase 2): biochemical pActivity 6.24
- RPS6KA6 (ribosomal protein S6 kinase A6): biochemical pActivity 7.8
- CDK9 (cyclin dependent kinase 9): biochemical pActivity 5.79
- BMPR2 (bone morphogenetic protein receptor type 2): biochemical pActivity 7.37
- MAP3K2 (mitogen-activated protein kinase kinase kinase 2): biochemical pActivity 6.56
- MAP3K3 (mitogen-activated protein kinase kinase kinase 3): biochemical pActivity 6.46
- BMPR1B (bone morphogenetic protein receptor type 1B): biochemical pActivity 7.68
- PRKD1 (protein kinase D1): biochemical pActivity 8.0
- TEC (tec protein tyrosine kinase): biochemical pActivity 6.87
- PRKACA (protein kinase cAMP-activated catalytic subunit alpha): biochemical pActivity 5.5
- CDK6 (cyclin dependent kinase 6): biochemical pActivity 6.85
- SIK2 (salt inducible kinase 2): biochemical pActivity 7.52
- STK25 (serine/threonine kinase 25): biochemical pActivity 6.34
- GSK3A (glycogen synthase kinase 3 alpha): biochemical pActivity 8.22
- BCR (BCR activator of RhoGEF and GTPase): biochemical pActivity 6.81
- RPS6KA2 (ribosomal protein S6 kinase A2): biochemical pActivity 9.0
- LIMK1 (LIM domain kinase 1): biochemical pActivity 5.77
- MAP2K6 (mitogen-activated protein kinase kinase 6): biochemical pActivity 5.45
- STK16 (serine/threonine kinase 16): biochemical pActivity 5.89
- MAP3K1 (mitogen-activated protein kinase kinase kinase 1): biochemical pActivity 5.85
- MAP4K5 (mitogen-activated protein kinase kinase kinase kinase 5): biochemical pActivity 5.65
- TNIK (TRAF2 and NCK interacting kinase): biochemical pActivity 6.1
- MAPK10 (mitogen-activated protein kinase 10): biochemical pActivity 6.45
- JAK2 (Janus kinase 2): biochemical pActivity 8.66; cellular pActivity 7.82
- PDK1 (pyruvate dehydrogenase kinase 1): biochemical pActivity 8.0
- FGFR2 (fibroblast growth factor receptor 2): biochemical pActivity 8.5
- CDK16 (cyclin dependent kinase 16): biochemical pActivity 7.5
- TAOK1 (TAO kinase 1): biochemical pActivity 5.65
- GSK3B (glycogen synthase kinase 3 beta): biochemical pActivity 8.57
- ACAD10 (acyl-CoA dehydrogenase family member 10): biochemical pActivity 6.84
- CDK5 (cyclin dependent kinase 5): biochemical pActivity 5.86
- KDR (kinase insert domain receptor): biochemical pActivity 7.8
- JAK1 (Janus kinase 1): biochemical pActivity 7.2
- FER (FER tyrosine kinase): biochemical pActivity 6.51
- PRKD2 (protein kinase D2): biochemical pActivity 6.61
- MARK2 (microtubule affinity regulating kinase 2): biochemical pActivity 5.87
- BMP2K (BMP2 inducible kinase): biochemical pActivity 7.47
- AAK1 (AP2 associated kinase 1): biochemical pActivity 7.77
- TGFBR2 (transforming growth factor beta receptor 2): biochemical pActivity 5.86
- JAK3 (Janus kinase 3): biochemical pActivity 8.96
- STK17A (serine/threonine kinase 17a): biochemical pActivity 8.0
- MARK3 (microtubule affinity regulating kinase 3): biochemical pActivity 5.86
- EPHA7 (EPH receptor A7): biochemical pActivity 8.1
- TBK1 (TANK binding kinase 1): biochemical pActivity 6.99
- MELK (maternal embryonic leucine zipper kinase): biochemical pActivity 5.96; cellular pActivity 6.16
- SRC (SRC proto-oncogene, non-receptor tyrosine kinase): biochemical pActivity 7.16
- PRKCB (protein kinase C beta): biochemical pActivity 5.47
- EPHA4 (EPH receptor A4): biochemical pActivity 4.36
- AURKB (aurora kinase B): modulator; biochemical pActivity 8.14; cellular pActivity 7.52
- RPS6KA1 (ribosomal protein S6 kinase A1): biochemical pActivity 6.33
- CDK10 (cyclin dependent kinase 10): biochemical pActivity 8.05
- GRK6 (G protein-coupled receptor kinase 6): biochemical pActivity 4.87
- PDGFRA (platelet derived growth factor receptor alpha): biochemical pActivity 8.0
- FLT1 (fms related receptor tyrosine kinase 1): biochemical pActivity 8.0
- CHEK1 (checkpoint kinase 1): biochemical pActivity 7.08
- MAP4K1 (mitogen-activated protein kinase kinase kinase kinase 1): biochemical pActivity 6.67
- FGR (FGR proto-oncogene, Src family tyrosine kinase): biochemical pActivity 5.81
- PAK6 (p21 (RAC1) activated kinase 6): biochemical pActivity 6.67
- PRKD3 (protein kinase D3): biochemical pActivity 6.27
- BUB1 (BUB1 mitotic checkpoint serine/threonine kinase): biochemical pActivity 7.03
- HCK (HCK proto-oncogene, Src family tyrosine kinase): biochemical pActivity 6.18
- PRKAG1 (protein kinase AMP-activated non-catalytic subunit gamma 1): biochemical pActivity 7.47
- NEK9 (NIMA related kinase 9): biochemical pActivity 5.82
- RPS6KB1 (ribosomal protein S6 kinase B1): biochemical pActivity 6.93
- NEK3 (NIMA related kinase 3): biochemical pActivity 5.69
- CDK17 (cyclin dependent kinase 17): biochemical pActivity 5.94
- FGFR1 (fibroblast growth factor receptor 1): biochemical pActivity 7.8
- TYK2 (tyrosine kinase 2): biochemical pActivity 7.68; cellular pActivity 7.55
- CSK (C-terminal Src kinase): biochemical pActivity 5.83
- ABL1 (ABL proto-oncogene 1, non-receptor tyrosine kinase): inhibitor; biochemical pActivity 8.4; drug target
- RPS6KA5 (ribosomal protein S6 kinase A5): biochemical pActivity 5.9
- GAK (cyclin G associated kinase): biochemical pActivity 5.79
- YES1 (YES proto-oncogene 1, Src family tyrosine kinase): biochemical pActivity 7.62
- CLK1 (CDC like kinase 1): biochemical pActivity 5.69
- LATS1 (large tumor suppressor kinase 1): biochemical pActivity 7.35
